microRNA set: GO0035116 embryonic hindlimb morphogenesis
Species: Homo sapiens
Database: miEAA, miRWalk GO mature

microRNAs (55):
hsa-let-7a-5p hsa-let-7b-5p hsa-let-7c-5p hsa-let-7d hsa-let-7d-5p hsa-miR-103a-3p hsa-miR-107 hsa-miR-10a-5p hsa-miR-1226-3p hsa-miR-1229-3p hsa-miR-124-3p hsa-miR-125b-5p hsa-miR-1301-3p hsa-miR-130a-3p hsa-miR-130b-3p hsa-miR-154-5p hsa-miR-155-5p hsa-miR-15a-3p hsa-miR-16-2-3p hsa-miR-16-5p hsa-miR-182-5p hsa-miR-18a-5p hsa-miR-192-5p hsa-miR-200a-3p hsa-miR-205-5p
hsa-miR-21-5p hsa-miR-214-3p hsa-miR-215-5p hsa-miR-221-3p hsa-miR-222-3p hsa-miR-26a-5p hsa-miR-296-3p hsa-miR-29a-3p hsa-miR-29c-3p hsa-miR-30a-5p hsa-miR-30c-5p hsa-miR-320c hsa-miR-331-3p hsa-miR-335-5p hsa-miR-342-5p hsa-miR-34a-5p hsa-miR-374a-5p hsa-miR-375-3p hsa-miR-425-5p hsa-miR-519a-3p hsa-miR-532-3p hsa-miR-615-3p hsa-miR-628-3p hsa-miR-7-5p hsa-miR-744-5p
hsa-miR-92a-3p hsa-miR-93-5p hsa-miR-940 hsa-miR-96-5p hsa-miR-98-5p
